# MP:0000074 abnormal neurocranium morphology

Organism: Mus musculus
Source: Enrichr library MGI Mammalian Phenotype 2017
Set type: genes associated with a phenotype

Genes (75):
Sgpl1, Itgb1bp1, Zic3, Twsg1, Flnb, Sh3pxd2b, Nipbl, Disp1, Ptch1, Runx2, Mbtd1, Sgsh, Ppib, Tgfb2, Fgfr2, Tcof1, Atf4, Tfap2a, Apaf1, Zfand5, Lmx1b, Ltbp3, Shh, Lmna, Tnfsf11,
Gja1, Ppt1, Cbfb, Pex2, Alx4, Ctsk, Dlx5, Gusb, Anxa1, Ski, Sh3bp2, Tent5a, Fgfr3, Lrp6, Axin2, Ank, Pth1r, Hspg2, Tbx15, Psip1, Sc5d, Alx1, Arid5b, Nkx3-2, Hectd1,
Dlx6, Fgfrl1, E2f5, Ddr2, Tiparp, Nell1, Tacc3, Prkra, Col1a1, Col2a1, Fgf18, Braf, Runx3, Ptpn9, Psen1, Mnt, Sox5, Dnm3os, Amer1, Ryk, Foxc1, Mmp14, Ift140, Msi1, Msx2
